Organism: Homo sapiens
Source: Harmonizome dataset GO Molecular Function Annotations
Set type: molecular function
Association: gene-molecular function associations from curated gene annotations
Measurement: association by literature curation

Genes (17):
KMT2B CXXC1 KMT2D NSD3 SETD1B ASH2L WDR5 ASH1L KMT2E KMT2C KMT2A RBBP5 PRDM9 SETD1A SETD3 SETMAR WDR82

Gene list: histone methyltransferase activity (h3-k4 specific)
Catalysis of the reaction: S-adenosyl-L-methionine + histone H3 L-lysine (position 4) = S-adenosyl-L-homocysteine + histone H3 N6-methyl-L-lysine (position 4). This reaction is the addition of a methyl group onto lysine at position 4 of the histone H3 protein. (Gene Ontology, GO_0042800)
Link: http://amigo.geneontology.org/amigo/term/GO:0042800
